microRNA set: GCAUACA
Species: Homo sapiens
Database: miEAA, miRBase Seed family mature

microRNAs (1):
hsa-miR-5689
